Relations of Homo sapiens NDUFS6 in MSigDB transcription factor motif sets, through Pathway Commons

NDUFS6 has its expression controlled by NRF1.